# RAB5B

Organism: Homo sapiens
Source: miEAA, NPInter mature

microRNAs (118):
- hsa-miR-105-3p
- hsa-miR-106a-3p
- hsa-miR-106b-3p
- hsa-miR-1185-5p
- hsa-miR-1205
- hsa-miR-1246
- hsa-miR-1270
- hsa-miR-130a-3p
- hsa-miR-130b-3p
- hsa-miR-1323
- hsa-miR-145-3p
- hsa-miR-146b-3p
- hsa-miR-149-3p
- hsa-miR-150-3p
- hsa-miR-154-3p
- hsa-miR-17-3p
- hsa-miR-182-3p
- hsa-miR-1827
- hsa-miR-183-3p
- hsa-miR-185-3p
- hsa-miR-1909-3p
- hsa-miR-1910-5p
- hsa-miR-1915-3p
- hsa-miR-193b-3p
- hsa-miR-194-3p
- hsa-miR-195-3p
- hsa-miR-197-3p
- hsa-miR-1976
- hsa-miR-19a-3p
- hsa-miR-19b-1-5p
- hsa-miR-20a-3p
- hsa-miR-20b-3p
- hsa-miR-214-5p
- hsa-miR-22-3p
- hsa-miR-23b-3p
- hsa-miR-26a-2-3p
- hsa-miR-2861
- hsa-miR-298
- hsa-miR-301a-3p
- hsa-miR-301b-3p
- hsa-miR-30b-3p
- hsa-miR-30c-1-3p
- hsa-miR-30c-2-3p
- hsa-miR-31-3p
- hsa-miR-3117-3p
- hsa-miR-3125
- hsa-miR-3133
- hsa-miR-3150a-3p
- hsa-miR-3153
- hsa-miR-3154
- hsa-miR-3175
- hsa-miR-3179
- hsa-miR-3199
- hsa-miR-3202
- hsa-miR-320a-3p
- hsa-miR-320b
- hsa-miR-320c
- hsa-miR-320d
- hsa-miR-33a-3p
- hsa-miR-34a-3p
- hsa-miR-361-3p
- hsa-miR-3666
- hsa-miR-373-3p
- hsa-miR-374a-3p
- hsa-miR-383-5p
- hsa-miR-4252
- hsa-miR-4271
- hsa-miR-4274
- hsa-miR-4279
- hsa-miR-4291
- hsa-miR-4295
- hsa-miR-4303
- hsa-miR-4307
- hsa-miR-4330
- hsa-miR-454-3p
- hsa-miR-483-3p
- hsa-miR-487a-3p
- hsa-miR-490-3p
- hsa-miR-494-3p
- hsa-miR-497-3p
- hsa-miR-500a-3p
- hsa-miR-509-3-5p
- hsa-miR-509-3p
- hsa-miR-512-3p
- hsa-miR-519a-3p
- hsa-miR-519b-3p
- hsa-miR-519c-3p
- hsa-miR-519d-3p
- hsa-miR-526b-3p
- hsa-miR-539-5p
- hsa-miR-544a
- hsa-miR-548a-3p
- hsa-miR-548d-3p
- hsa-miR-548e-3p
- hsa-miR-548f-3p
- hsa-miR-548o-3p
- hsa-miR-548p
- hsa-miR-548x-3p
- hsa-miR-551b-3p
- hsa-miR-556-3p
- hsa-miR-571
- hsa-miR-583
- hsa-miR-587
- hsa-miR-607
- hsa-miR-615-3p
- hsa-miR-620
- hsa-miR-625-3p
- hsa-miR-641
- hsa-miR-650
- hsa-miR-661
- hsa-miR-760
- hsa-miR-765
- hsa-miR-873-5p
- hsa-miR-875-3p
- hsa-miR-877-3p
- hsa-miR-890
- hsa-miR-93-3p
- hsa-miR-938
